Organism: Homo sapiens
Source: miEAA, miRPathDB Reactome mature

microRNAs (1):
hsa-miR-130b-3p

microRNA set: Progressive trimming of alpha-12-linked mannose residues from Man9/8/7GlcNAc2 to produce Man5GlcNAc2
